# CAAX-box protein processing

Organism: Schizosaccharomyces pombe
Source: Gene Ontology annotations
Aspect: biological process
Evidence codes: IBA biological aspect of ancestor; IEA electronic annotation

The second process in a series of specific posttranslational modifications to the CAAX box region of CAAX box proteins, in which the last three amino acids of the protein (AAX) are removed by proteolysis.

Genes annotated directly (2):
- rce1 (CAAX prenyl protease): involved in, IEA; IBA
- ste24 (zinc metalloprotease Ste24): involved in, IEA; IBA

Identifier: GO:0071586
Parent terms: is a protein processing; part of CAAX-box protein maturation
